Organism: Bos taurus
Source: Gene Ontology annotations
Aspect: biological process
Further genes annotated only to more specific terms: 1081
Evidence codes: IBA biological aspect of ancestor; IEA electronic annotation

Genes annotated directly: involved in, IBA (5):
IRF1, IRF3, IRF5, IRF6, IRF8

Genes annotated directly: involved in, IEA (23):
ZFPM1, IL18RAP, DNAJA3, TNFAIP3, PTX3, CD28, LCP2, ADGRE5, XRCC6, IFNGR1, CCL25, CTSW, JAK2, KMT2A, TCF7, CD79B, CD80, CD3D, PTPRJ, EBI3, CTSF, CARD11, SH2D1A

GO term: immune system process
Any process involved in the development or functioning of the immune system, an organismal system for calibrated responses to potential internal or invasive threats.
Identifier: GO:0002376
Parent terms: is a biological_process
Child terms with annotated genes: leukocyte homeostasis (23); somatic diversification of immune receptors (29); immune effector process (208); activation of immune response (197); myeloid cell homeostasis (58); B cell selection (1); production of molecular mediator of immune response (27); tolerance induction (7); immune system development (59); immune response (745); antigen processing and presentation (60); lymphocyte costimulation (15); T cell selection (19); leukocyte activation (285); leukocyte migration (101); immunological memory process (2)
